abnormality of secondary sexual hair
Homo sapiens, Harmonizome dataset HPO Gene-Disease Associations

Abnormality of the growth of secondary sexual hair, which normally ensues during puberty. In males, secondary sexual hair usually comprises body hair, including underarm, abdominal, chest, and pubic hair. In females, secondary sexual hair usually comprises a lesser degree of body hair, most prominently underarm and pubic hair. (Human Phenotype Ontology, HP_0009888)

Link: http://compbio.charite.de/hpoweb/showterm?id=HP:0009888
Set type: phenotype
Association: gene-phenotype associations by mapping disease genes to disease phenotypes
Measurement: association by data aggregation

Genes (11):
- DSC3 (desmocollin 3)
- LPAR6 (lysophosphatidic acid receptor 6)
- MAP3K1 (mitogen-activated protein kinase kinase kinase 1)
- AR (androgen receptor)
- APOE (apolipoprotein E)
- ANOS1 (anosmin 1)
- GJB6 (gap junction protein beta 6)
- TP63 (tumor protein p63)
- SNRPE (small nuclear ribonucleoprotein polypeptide E)
- TBX3 (T-box transcription factor 3)
- ZBTB20 (zinc finger and BTB domain containing 20)
